Set: hsa-miR-4687-5p
Species: Homo sapiens
Database: Harmonizome dataset TargetScan Predicted Conserved microRNA Targets
Link: http://www.targetscan.org/cgi-bin/targetscan/vert_70/targetscan.cgi?mirg=hsa-miR-4687-5p
Set type: microRNA
Association: target gene-microRNA associations predicted using conserved miRNA seed sequences
Measurement: association by computational motif search

Genes (203):
TMEM161B HOXB8 CPLX3 VBP1 KLF6 NLN CALD1 SEC63 C6orf120 MEF2C KLHL15 PPM1D ZHX2 RLF PURA ZC3H7B OXCT1 NOL4 ITPA KLF3 ELK4 ZFAND6 FST NIP7 BCL6
ASIC1 LZTS3 ZNF217 CACNA1E PEG10 NDST1 LRRC57 NXPH1 DPYSL5 GRM5 SLCO5A1 SRRM4 DCX AXIN2 CDK12 TPM3 FAM170B CFAP44 C5orf63 TK2 MLEC NIT1 ZNF207 VTI1A LUZP1
LRP1B AGFG1 TLCD5 CTNNB1 PIP4K2B PPP1R10 ELMO2 UNK UBL3 PAK2 ARAP2 HIP1 KDM4A CNOT6L SLC39A1 CDK3 FBXW7 TMEM260 FRYL ARF5 AMIGO1 WWP2 SYNCRIP MAP3K3 HOXB3
FBXW2 CERT1 PARP1 KLHL13 GPSM3 STUM CIC RIMS3 DNAJB1 ANKRD33B ANKRD40 RAB39B MYRF KMT2D CCM2L DGKI FAM53C RCAN2 NMNAT2 MMP24 ZNF200 KPNA4 SLC4A4 MTF1 TSPAN5
SLC35A4 NECTIN4 DOK4 SPATA2 RGS9BP EFNA5 PRKCE EPB41L5 ZSCAN25 RETREG2 SINHCAF C1QTNF5 CCP110 FAM220A ZNF609 SLC24A2 RCBTB2 CAMTA2 TIMM17B TEAD3 GPR137C BEAN1 ATP2B1 WDTC1 KL
HEPHL1 SMC1A NBEA SCARF2 MAPK3 SCAI GNPTAB CELF2 MINAR1 ZNF516 BSN ZFAND5 NUP58 TSC22D3 MFRP FAM131B ZXDC TFDP2 SLC16A14 TFE3 MEX3A MEF2D BCL2L2 SMAD3 GNRHR
EML6 PIM1 DCAF10 MLLT1 WWC1 TET3 TRPS1 RBMS3 CELF3 ARL3 DCC TLK2 CACNA1B ATG4B RASAL2 PDZD4 MAPT SCN5A SPCS3 FAM135B FAM117B AMER1 SOX4 NAV2 CYTH4
SCN3B CLASP1 FAM124A DLGAP1 MAFG ABLIM3 PELI2 SRSF1 TNPO2 SORL1 ZNF704 DAB2IP AMMECR1L CHST3 CREB1 RALBP1 FLRT2 SHISA7 SBK1 ABLIM1 USP13 NFIX XYLT1 DLG2 NR3C1
HIPK2 RANBP10 PLCXD3
